microRNA set: Cochlea
Species: Mus musculus
Database: miEAA, miRWalk Organs mature

microRNAs (1):
- mmu-miR-15a-5p
